Organism: Homo sapiens
Source: Enrichr library Virus-Host PPI P-HIPSTer 2020
Set type: human proteins that interact, or are predicted to interact, with a virus or viral protein
Resource: http://phipster.org/

Genes (24):
- ATM (ATM serine/threonine kinase)
- BAG3 (BAG cochaperone 3)
- BRCA1 (BRCA1 DNA repair associated)
- CTNNB1 (catenin beta 1)
- EGFR (epidermal growth factor receptor)
- EP300 (EP300 lysine acetyltransferase)
- ESR1 (estrogen receptor 1)
- FN1 (fibronectin 1)
- GRB2 (growth factor receptor bound protein 2)
- RAD23B (RAD23 nucleotide excision repair protein B)
- SFN (stratifin)
- SRC (SRC proto-oncogene, non-receptor tyrosine kinase)
- STAT1 (signal transducer and activator of transcription 1)
- STAT3 (signal transducer and activator of transcription 3)
- TARS1 (threonyl-tRNA synthetase 1)
- TERF1 (telomeric repeat binding factor 1)
- TERF2 (telomeric repeat binding factor 2)
- TRIB3 (tribbles pseudokinase 3)
- YWHAB (tyrosine 3-monooxygenase/tryptophan 5-monooxygenase activation protein beta)
- YWHAE (tyrosine 3-monooxygenase/tryptophan 5-monooxygenase activation protein epsilon)
- YWHAG (tyrosine 3-monooxygenase/tryptophan 5-monooxygenase activation protein gamma)
- YWHAH (tyrosine 3-monooxygenase/tryptophan 5-monooxygenase activation protein eta)
- YWHAQ (tyrosine 3-monooxygenase/tryptophan 5-monooxygenase activation protein theta)
- YWHAZ (tyrosine 3-monooxygenase/tryptophan 5-monooxygenase activation protein zeta)

Gene set: Ross River virus excised_polyprotein 1..756
